Organism: Homo sapiens
Source: miEAA, NPInter mature

microRNAs (97):
hsa-miR-513b-5p, hsa-miR-548d-3p, hsa-miR-154-3p, hsa-miR-301a-3p, hsa-miR-30c-1-3p, hsa-miR-4302, hsa-miR-181c-3p, hsa-miR-4770, hsa-miR-374b-3p, hsa-miR-340-3p, hsa-miR-138-2-3p, hsa-miR-548k, hsa-miR-570-3p, hsa-miR-545-3p, hsa-miR-4267, hsa-miR-3160-3p, hsa-miR-137-3p, hsa-miR-32-3p, hsa-miR-6088, hsa-miR-516b-3p, hsa-miR-19a-3p, hsa-miR-10b-3p, hsa-miR-181b-5p, hsa-miR-96-5p, hsa-miR-3125,
hsa-miR-561-3p, hsa-miR-22-3p, hsa-miR-4262, hsa-miR-1299, hsa-miR-450b-3p, hsa-miR-708-3p, hsa-miR-581, hsa-miR-143-3p, hsa-miR-301b-3p, hsa-miR-27b-3p, hsa-miR-33b-3p, hsa-miR-494-3p, hsa-miR-590-3p, hsa-miR-374a-3p, hsa-miR-33a-3p, hsa-miR-664a-3p, hsa-miR-519c-3p, hsa-miR-9-5p, hsa-miR-21-3p, hsa-miR-3173-3p, hsa-miR-302f, hsa-miR-527, hsa-miR-493-5p, hsa-miR-613, hsa-miR-92b-3p,
hsa-miR-25-3p, hsa-miR-181d-5p, hsa-miR-125b-5p, hsa-miR-27a-3p, hsa-miR-587, hsa-miR-4279, hsa-miR-182-3p, hsa-miR-92a-1-5p, hsa-miR-620, hsa-miR-19b-1-5p, hsa-miR-155-3p, hsa-miR-548m, hsa-miR-363-3p, hsa-miR-369-3p, hsa-miR-891b, hsa-miR-30d-3p, hsa-miR-4282, hsa-miR-3120-3p, hsa-miR-383-5p, hsa-miR-2116-3p, hsa-miR-1271-3p, hsa-miR-212-5p, hsa-miR-518a-3p, hsa-miR-216b-5p, hsa-miR-2115-3p,
hsa-miR-367-3p, hsa-miR-532-3p, hsa-miR-30e-3p, hsa-miR-548h-5p, hsa-miR-298, hsa-miR-342-3p, hsa-miR-4269, hsa-miR-3156-5p, hsa-miR-130b-3p, hsa-miR-30b-3p, hsa-miR-302a-3p, hsa-miR-142-3p, hsa-miR-576-3p, hsa-miR-101-3p, hsa-miR-888-3p, hsa-miR-181a-3p, hsa-miR-130a-3p, hsa-miR-30a-3p, hsa-miR-502-3p, hsa-miR-495-3p, hsa-miR-599, hsa-miR-23b-3p

microRNA set: RMND5A
